Disease: myofibrillar myopathy 10
Species: Mus musculus
Database: Alliance of Genome Resources disease annotations
Description: A myofibrillar myopathy characterized by onset of muscle pain, cramping, and exercise fatigue in the first or second decades of life that has material basis in homozygous or compound heterozygous mutation in the SVIL gene on chromosome 10p11.23.
Identifier: DOID:0112108
Synonyms: MFM10; SVIL-RELATED CONDITION
Parent terms: is a autosomal recessive disease; is a myofibrillar myopathy
Evidence codes: IEA electronic annotation

Associated genes (1):
- Svil (supervillin): implicated via orthology, IEA based on SVIL (Hsa)
